Set: PC(15:0/20:3(8Z,11Z,14Z))
Species: Homo sapiens
Database: Harmonizome dataset HMDB Metabolites of Enzymes
Link: http://www.hmdb.ca/metabolites/HMDB07948
Set type: metabolite
Association: protein-metabolite associations by manual literature curation
Measurement: association by literature curation

Genes (77):
ABCB4, PLA2G12A, PLA2G12B, PCYT1B, PEMT, BDH1, PLD2, PCTP, LPCAT3, PTDSS1, ATP10A, PLA2G10, PLA2G2A, PLA2G2E, ATP11B, PEBP4, SGMS2, PLA2G2D, ATP11A, ATP11C, SCGB1A1, CEPT1, ATP10B, CHPT1, PITPNM3,
ATP8B3, PLA2G15, PLCD3, ATP8B4, PLA2G4A, PLSCR3, APOA5, LRAT, PLB1, PLD6, ATP9A, LPCAT2, ATP10D, PLA2G6, CLC, PLSCR1, PLD3, LYPLA2, PLD1, ATP8B2, PNPLA6, PLA2G4F, PLTP, CHKA, PITPNA,
PCYT1A, PLA2G4C, ATP8A2, ATP8A1, PLA2G2C, LCAT, LYPLA1, PLSCR4, PLA2G4E, PITPNB, PLA2G5, ATP8B1, PLSCR5, PLA2G4D, SGMS1, PEBP1, MOGAT2, LPCAT1, PLA2G2F, PLA2G1B, PITPNM1, PLSCR2, ARFGAP1, PLA2G3, PITPNM2,
PLA2G4B, PLD4
